# Regulation of NF-kappa B signaling

Organism: Homo sapiens
Source: Harmonizome dataset Reactome Pathways 2024
Set type: pathway
Association: protein-pathway associations from curated pathways
Measurement: association by literature curation

Genes (18):
CASP8 CHUK IKBIP IKBKB IKBKG LRRC14 N4BP1 NLRC5 NLRX1 RPS27A TP53 TRAF2 TRAF6 UBA52 UBB UBC USP14 USP18

Link: https://reactome.org/PathwayBrowser/#/R-HSA-9758274
